Organism: Homo sapiens
Source: Enrichr library Orphanet Augmented 2021
Set type: genes associated with a disease
Resource: http://www.orphadata.org/

Genes (101):
ACAD10, ACAD11, ACIN1, ADD1, AHSA2P, ALAD, ANKZF1, AP000347, APBB3, ARGLU1, BSDC1, CALCOCO1, CBX7, CCNL2, CDK5RAP3, CICP14, CLK2, CMTR1, CREBZF, CRY2, CSAD, CUL9, DCAF8, DDX17, DDX39B,
DELE1, DMAP1, DNAH1, DNHD1, ENGASE, EXOC7, EZH1, FAM193B, FAM219B, FNBP4, GBA2, GIGYF1, GOLGA8B, INTS3, KANSL3, KHDC4, KIAA0319L, LENG8, MAN2A2, MAN2C1, MAPK8IP3, MARF1, MAU2, MCM3AP, MLLT6,
MZF1, NEK9, NISCH, NKTR, NR2C2, NSUN5P1, NUMA1, OGT, PAN2, PCMTD2, PILRB, PLA2G6, PNISR, PNPLA7, POGZ, PPP1R3E, PPP6R2, RBM33, RBM5, RBM6, RXRB, SEC31B, SGSM2, SLC25A42, SLC35E2B,
SNRNP70, SRRM2, SRSF11, SRSF5, SUGP2, SUPT7L, TARBP1, TMEM198B, TRIM52, TTLL3, TUBGCP6, UBAP1L, UBE2G2, USP19, VPS39, VPS52, WASH5P, WDR59, WDR6, ZBTB40, ZNF337, ZNF740, ZNF76, ZNF767P, ZNF862,
ZSWIM8

Gene list: Autosomal dominant Charcot-Marie-Tooth disease type 2 with giant axons ORPHA:401964
